# PD011455

Organism: Homo sapiens
Source: Probes & Drugs

Targets (11):
- ALDH1A1 (aldehyde dehydrogenase 1 family member A1): biochemical pActivity 4.6
- CASP3 (caspase 3): biochemical pActivity 4.56
- FTL (ferritin light chain): biochemical pActivity 4.5
- HPGD (15-hydroxyprostaglandin dehydrogenase): biochemical pActivity 4.6
- KMT2A (lysine methyltransferase 2A): biochemical pActivity 4.65
- LMNA (lamin A/C): biochemical pActivity 4.95
- MAPT (microtubule associated protein tau): biochemical pActivity 4.55
- MEN1 (menin 1): biochemical pActivity 4.65
- SENP6 (SUMO specific peptidase 6): biochemical pActivity 4.8
- SENP7 (SUMO specific peptidase 7): biochemical pActivity 5.1
- SENP8 (SUMO peptidase family member, NEDD8 specific): biochemical pActivity 4.66
